# CUC1 binding targets

Organism: Arabidopsis thaliana
Source: Plant Cistrome DAP-seq (O'Malley et al. 2016)
Assay: DAP-seq on PCR-amplified, unmethylated leaf genomic DNA
Peaks: 341
Target rule: peak summit from 1,000 bp upstream to 200 bp downstream of the gene start

Genes with a peak near their start (83):
BGAL8, AT5G67640, SmD3, EIR1, CRK13, AT2G18330, AT5G46490, AT3G19035, AT4G34930, AT4G09970, AT2G01021, CCL, SEC15A, AT3G11385, AT2G16586, CNGC16, AT2G08986, AT5G38386, AT3G20200, RR20, AT4G02190, SK21, AT3G19508, APX3, AT1G34490,
AT5G67540, AT1G60505, AT5G10340, AT2G01020, ESP, GATA23, PAP1, BCS1, AT5G15480, AT1G66130, PDLP8, AT3G19030, AT5G18910, GAD5, ACR8, ABAP1, YSL2, AT2G01010, NHL25, AT3G20220, AT3G48020, AT4G17260, RALFL19, UGT76C1, AT4G03290,
CAT9, AT3G41762, AT1G27050, AT3G16510, CYCA3;3, emb2731, AT5G18920, AT5G25430, AT3G13010, PDF1.4, AT1G49110, HA8, HIR2, AT4G09120, AT1G11030, AT3G15040, RIC5, BGLU46, AT1G31550, CYP86C2, LCR38, AT3G59200, AT3G41979, CDKC;1, GSTF12,
AT2G01023, PERK14, AT3G05150, U6-29, AT5G15570, AT3G58210, AT3G63290, AT1G57565

Family: NAC
Product: NAC (No Apical Meristem) domain transcriptional regulator superfamily protein
GEO sample: GSM1925579
